# gcm (glial cells missing)

Organism: Drosophila melanogaster
Source: TFLink, small-scale evidence

Targets (1):
- rpr (reaper): electrophoretic mobility shift assay [REDfly]; PMID 19282966, 20965965
